# aminophospholipid transport

Organism: Candida albicans SC5314
Source: Gene Ontology annotations
Aspect: biological process
Evidence codes: IBA biological aspect of ancestor

The directed movement of aminophospholipids into, out of or within a cell, or between cells, by means of some agent such as a transporter or pore. Aminophospholipids contain phosphoric acid as a mono- or diester and an amino (NH2) group.

Genes annotated directly (1):
- MMM1: involved in, IBA

Identifier: GO:0015917
Parent terms: is a phospholipid transport; is a nitrogen compound transport
